Gene set: CBC602 (RAD18)
Species: Homo sapiens
Database: Harmonizome dataset NURSA Protein Complexes
Set type: protein complex
Association: protein-protein complex associations by identification of protein in complex recovered using IP-MS
Measurement: protein complex by immuno-precipitation followed by mass spectrometry

Genes (123):
ACTG1, ACTG2, ACTL6A, ADAM17, ARID4B, ART3, ATF7, BAG2, BLM, C4B, CCAR1, CCDC6, CCDC91, CCT7, CEP76, CLPX, CNOT12, COP1, DCP1A, DDX17, DDX21, DDX39A, DDX46, DDX52, DNAH7,
EDC4, EEF1A1, EIF4A1, EIF4A3, ELOC, EPPK1, FOSL2, GAPDH, GID8, GTF2I, HNRNPA1, HNRNPAB, HNRNPC, HNRNPD, HNRNPF, HNRNPK, HNRNPM, HNRNPR, HNRNPU, HSP90AA1, HSP90AB1, HSPA1B, HSPA2, HSPA5, HSPA6,
HSPA8, KDM1A, KTN1, LAS1L, LMNA, LOC100129492, MAEA, MATR3, MKI67, MSH6, NAT10, NHP2, NOLC1, NOP58, NPM1, NUMA1, OLA1, PARP1, PCBP1, PCBP2, PCBP3, PKP3, POLR1A, POLR1G, PRDM2,
PRDX4, PRPF8, PTBP1, RAD50, RALY, RANBP10, RANBP9, RBMX, RCOR1, RFC1, RFC3, RIF1, RPS3, RUVBL2, SAFB, SAFB2, SERPINB4, SMARCA5, SNRPB2, SNRPN, SP1, STK40, TAF9, TARS2, TCOF1,
TNKS, TOP1, TOP2A, TOP3A, TRIB1, TRIP13, TUBA1C, TUBA3E, TUBB, TUBB2A, TUBB3, TUBB4B, TUBB6, TXN, U2AF1, U2AF2, U2SURP, UBA52, WDR26, YEATS4, YPEL5, ZNF593, ZNRD2
